TXNL4B (Homo sapiens): relations recorded in MSigDB transcription factor motif sets

TXNL4B has its expression controlled by LHX3; NR3C1; SP1; TLX2; VSX1.